# L-thiocitrulline

Organism: Homo sapiens
Source: DSigDB
Evidence: PubChem bioassay activity

Targets (4):
- EHMT2 (euchromatic histone lysine methyltransferase 2): Potency 1.6834 uM
- VDR (vitamin D receptor): Potency 50.1187 uM
- RGS4 (regulator of G protein signaling 4): Potency 10.6213 uM
- CBX1 (chromobox 1): Potency 10.0 uM
